Organism: Mus musculus
Source: miEAA, miRPathDB GO Biological process mature

microRNAs (1):
- mmu-miR-33-5p

microRNA set: insulin metabolic process
